Organism: Mus musculus
Source: Gene Ontology annotations
Aspect: molecular function
Evidence codes: IBA biological aspect of ancestor; IEA electronic annotation; ISO sequence orthology; ISS sequence or structural similarity

Genes annotated directly (1):
- Casd1 (CAS1 domain containing 1): enables, IEA; ISS; IBA; ISO

GO term: N-acetylneuraminate 9-O-acetyltransferase activity
Catalysis of the reaction: CMP-N-acetyl-beta-neuraminate + acetyl-CoA = CMP-N-acetyl-9-O-acetyl-beta-neuraminate + CoA.
Identifier: GO:0047186
Synonyms: N-acetylneuraminate 7-O(or 9-O)-acetyltransferase activity
Parent terms: is a O-acetyltransferase activity
